# forebrain pia mater

Organism: Mus musculus
Source: Alliance of Genome Resources curated wild-type expression
Aspect: anatomical structure

Genes expressed here (3):
- Anxa7 (annexin A7): (TS28, immunohistochemistry) PMID:15819996
- Col15a1 (collagen, type XV, alpha 1): (TS21, immunohistochemistry) PMID:11827796
- Col4a1 (collagen, type IV, alpha 1): (TS21, immunohistochemistry) PMID:11827796

Further genes annotated to more specific terms (16):
Flot1 Nrg1 Emx2 Neo1 Efnb1 Sparc Rgmb Flot2 Ric8a Unc5b Pdgfc Vtn Cp Gpx7 Vim Arx

Identifier: EMAPA:37546
Parent terms: is a brain pia mater; part of forebrain meninges
Child terms with annotated genes: diencephalon pia mater (2); telencephalon pia mater (16)
